Organism: Macaca mulatta
Source: Gene Ontology annotations
Aspect: biological process
Evidence codes: IEA electronic annotation; ISS sequence or structural similarity

Genes annotated directly (2):
- DPYSL3 (dihydropyrimidinase like 3): involved in, ISS
- SPOCK1 (SPARC (osteonectin), cwcv and kazal like domains proteoglycan 1): involved in, IEA; ISS

Genes annotated directly: involved in, IEA (26):
- APOE (apolipoprotein E)
- BAG5 (BAG cochaperone 5)
- CIB1 (calcium and integrin binding 1)
- CRMP1 (collapsin response mediator protein 1)
- DRAXIN (dorsal inhibitory axon guidance protein)
- EFNB2 (ephrin B2)
- EPHA4 (EPH receptor A4)
- GAK (cyclin G associated kinase)
- GFI1 (growth factor independent 1 transcriptional repressor)
- ITM2C (integral membrane protein 2C)
- KANK1 (KN motif and ankyrin repeat domains 1)
- MYLIP (myosin regulatory light chain interacting protein)
- NEU4 (neuraminidase 4)
- PTPRS (protein tyrosine phosphatase receptor type S)
- RIT2 (Ras like without CAAX 2)
- RTN4R (reticulon 4 receptor)
- RTN4RL1 (reticulon 4 receptor like 1)
- RTN4RL2 (reticulon 4 receptor like 2)
- SEMA3A (semaphorin 3A)
- SLIT2 (slit guidance ligand 2)
- SNAPIN (SNAP associated protein)
- STMN2 (stathmin 2)
- STMN3 (stathmin 3)
- TSKU (tsukushi, small leucine rich proteoglycan)
- WNT3A (Wnt family member 3A)
- ZNF365 (zinc finger protein 365)

Further genes annotated to more specific terms (20):
BCL11A, DIP2B, EFNA1, EFNB3, EPHA7, INPP5F, KIAA0319, KREMEN1, LRP4, MAP2, MT3, NGEF, NLGN1, RTCA, RTN4, SEMA3G, THY1, ULK1, ULK2, ZNF296

GO term: negative regulation of neuron projection development
Any process that decreases the rate, frequency or extent of neuron projection development. Neuron projection development is the process whose specific outcome is the progression of a neuron projection over time, from its formation to the mature structure. A neuron projection is any process extending from a neural cell, such as axons or dendrites (collectively called neurites).
Identifier: GO:0010977
Parent terms: is a regulation of neuron projection development; is a negative regulation of cell projection organization
Regulates: negatively regulates neuron projection development
Child terms with annotated genes: negative regulation of axonogenesis (13); negative regulation of dendritic spine morphogenesis (3); negative regulation of neuron projection regeneration (8); negative regulation of axon guidance (1); negative regulation of dendrite development (3)
